mitochondrial mRNA surveillance
Homo sapiens, Gene Ontology annotations

The set of processes involved in identifying and degrading messenger RNA (mRNA) within the mitochondrion.

Identifier: GO:0035946
Synonyms: mitochondrial aberrant RNA catabolic process; mitochondrial messenger RNA surveillance; mitochondrial mRNA quality control
Parent terms: is a mitochondrial mRNA catabolic process; is a mitochondrial RNA surveillance
Aspect: biological process
Evidence codes: IMP mutant phenotype

Genes annotated directly (1):
- SUPV3L1 (Suv3 like RNA helicase): involved in, IMP PMID:19864255
